Organism: Schizosaccharomyces pombe
Source: Gene Ontology annotations
Aspect: molecular function
Evidence codes: IBA biological aspect of ancestor; IDA direct assay; IEA electronic annotation; ISS sequence or structural similarity

Genes annotated directly (2):
- SPOM_SPAC11H11.03C (Smr domain-containing protein): enables, ISS
- pnk1 (DNA kinase/phosphatase Pnk1): enables, IDA PMID:11729194; IDA PMID:12056900; IBA; IEA

GO term: ATP-dependent polydeoxyribonucleotide 5'-hydroxyl-kinase activity
Catalysis of the reaction: ATP + 5'-dephospho-DNA = ADP + 5'-phospho-DNA.
Identifier: GO:0046404
Synonyms: ATP-dependent DNA kinase activity
Parent terms: is a ATP-dependent polynucleotide 5'-hydroxyl-kinase activity
